Set: PMC10247733-41408 2023 863 MOESM2 ESM.pdf-179-GPBP1 GPBP1
Species: Homo sapiens
Database: Enrichr library Rummagene transcription factors
Study: PMC10247733
Set type: gene sets mined from supplementary tables of open-access papers
Resource: https://rummagene.com/

Genes (39):
- GPCPD1 (glycerophosphocholine phosphodiesterase 1)
- GPHN (gephyrin)
- GPIHBP1 (glycosylphosphatidylinositol anchored high density lipoprotein binding protein 1)
- GPR108 (G protein-coupled receptor 108)
- GPC5 (glypican 5)
- CMKLR2 (chemerin chemokine-like receptor 2)
- GPC1 (glypican 1)
- GPR12 (G protein-coupled receptor 12)
- ADGRA1 (adhesion G protein-coupled receptor A1)
- ADGRG5 (adhesion G protein-coupled receptor G5)
- GPC4 (glypican 4)
- GPD2 (glycerol-3-phosphate dehydrogenase 2)
- ADGRF1 (adhesion G protein-coupled receptor F1)
- GPR107 (G protein-coupled receptor 107)
- ADGRF3 (adhesion G protein-coupled receptor F3)
- GPLD1 (glycosylphosphatidylinositol specific phospholipase D1)
- ADGRA2 (adhesion G protein-coupled receptor A2)
- GPKOW (G-patch domain and KOW motifs)
- GPN3 (GPN-loop GTPase 3)
- GPM6A (glycoprotein M6A)
- GPNMB (glycoprotein nmb)
- ADGRG4 (adhesion G protein-coupled receptor G4)
- GPI (glucose-6-phosphate isomerase)
- GPR101 (G protein-coupled receptor 101)
- GPD1 (glycerol-3-phosphate dehydrogenase 1)
- GPER1 (G protein-coupled estrogen receptor 1)
- ADGRF5 (adhesion G protein-coupled receptor F5)
- GPM6B (glycoprotein M6B)
- GPHB5 (glycoprotein hormone subunit beta 5)
- GPBP1L1 (GC-rich promoter binding protein 1 like 1)
- GPC6 (glypican 6)
- ADGRF4 (adhesion G protein-coupled receptor F4)
- GPHA2 (glycoprotein hormone subunit alpha 2)
- GPC2 (glypican 2)
- GPR119 (G protein-coupled receptor 119)
- GPN1 (GPN-loop GTPase 1)
- GPN2 (GPN-loop GTPase 2)
- GPD1L (glycerol-3-phosphate dehydrogenase 1 like)
- GPC3 (glypican 3)
